viral hepatitis
Rattus norvegicus, Alliance of Genome Resources disease annotations

A hepatitis that involves viral infection causing inflammation of the liver.

Identifier: DOID:1884
Synonyms: viral hepatitis with hepatic coma
Parent terms: is a hepatitis; is a viral infectious disease
Child terms with annotated genes: Human Viral Hepatitis (183)
Evidence codes: IEA electronic annotation

Associated genes (16):
- Il2 (interleukin 2): implicated via orthology, IEA based on IL2 (Hsa)
- Adipoq (adiponectin, C1Q and collagen domain containing): marker via orthology, IEA based on ADIPOQ (Hsa)
- Col1a1 (collagen type I alpha 1 chain): marker via orthology, IEA based on COL1A1 (Hsa)
- Stat4 (signal transducer and activator of transcription 4): marker via orthology, IEA based on STAT4 (Hsa)
- Cyp2e1 (cytochrome P450, family 2, subfamily e, polypeptide 1): implicated via orthology, IEA based on CYP2E1 (Hsa)
- Il10 (interleukin 10): implicated via orthology, IEA based on IL10 (Hsa)
- Gpc3 (glypican 3): marker via orthology, IEA based on GPC3 (Hsa)
- Ifng (interferon gamma): marker via orthology, IEA based on IFNG (Hsa)
- Il2rb (interleukin 2 receptor subunit beta): marker via orthology, IEA based on IL2RB (Hsa)
- Xrcc1 (X-ray repair cross complementing 1): implicated via orthology, IEA based on XRCC1 (Hsa)
- Cd163 (CD163 molecule): marker via orthology, IEA based on CD163 (Hsa)
- Ca2 (carbonic anhydrase 2): implicated via orthology, IEA based on CA2 (Hsa)
- Ca1 (carbonic anhydrase 1): implicated via orthology, IEA based on CA1 (Hsa)
- Smad4 (SMAD family member 4): marker via orthology, IEA based on SMAD4 (Hsa)
- F2 (coagulation factor II, thrombin): implicated via orthology, IEA based on F2 (Hsa)
- Tert (telomerase reverse transcriptase): marker via orthology, IEA based on TERT (Hsa)

Further genes annotated to more specific terms (172):
Ang, Il12a, Eif2ak3, Cyp2d2, Zfhx3, Abcb1a, RT1-Db2, Abca1, Ppp1r15a, Zc3h12a, Irf5, Ncr3, Aicda, Ldlr, Gstt1, Ccnd2, Gpt2, RT1-CE16, Il18, RT1-B, Ido1, Tlr2, Ace, Il4, Ca9,
Ifnar1, Ggt1, Tnf, Irf9, Ifnl1, Tnfaip3, Plaur, Tap1, LOC120103162, Gpt, Cyp2d3, Ifna4, Samhd1, Cd209c, Igf2, Spp1, Ifna4l1, Gstm1, Sting1, Mx1, Ifna5, Prex2, Lep, Cd209d, Cd209al1,
Vdr, Cxcl10, Ctnnb1, Crp, Kir3dl1, Mir223, Itih4, Cemip2, Ppara, Cyp27b1, Il10rb, Foxp3, Mpl, RT1-M3-1, Ccl12, Faslg, Ccl2, Klrc1, Ugt1a1, Cd209el1, RT1-Bb, Trem1, Tgfb1, Itpa, Mir146a,
Eif2ak2, Abcb11, Mthfr, Map4k4, RT1-A1, Plau, Nfkbia, Ugt1a6a, Cd209al3, Mir155, Aurka, Cd209e, RT1-A2, Isg15, Il33, Ccl5, Ccl4, Afp, Il6, Myc, RT1-Db1, Ncr1, Stat3, Tnfsf13b, Ccr3,
LOC120103161, Abcb1b, Cldn1, LOC120103158, Cd274, Fas, Clec4m, Il27, LOC120103160, Usp18, Pdcd1, Tnfrsf1a, Tlr3, Mir122, RT1-CE2, Ccnd1, LOC120103159, Mir181c, Il1rl1, Nfkb1, Ang2, RT1-Ba, Jak1, Cd209a, Cd68,
Mir21, C2, Cd226, RT1-CE11, Stat2, Krt18, RT1-Hb-ps1, Slc11a1, Cyp2d5, Ifnar2, Krt8, Ifnl3, Ifna12l, Lgals3, Apoe, Eftud2, Il13, RT1-CE1, Lepr, Apoa1, Ifngr1, Dock8, Klrk1, Il21, Prf1,
Ptx3, Gstm2, Cpt1a, Prdm1, Ccr5, Grap2, Mx2, Il1b, Ctla4, Stat1, Adar, RT1-Ha, Tlr4, Cd1d1, Keap1, Mir107, Tlr9, Mbl2, Il12b, Slc6a4, Myd88, Cyp2d4
